Organism: Homo sapiens
Source: Harmonizome dataset Phosphosite Textmining Biological Term Annotations
Set type: biological term
Association: protein-biological term associations by occurrence of biological term in abstracts of publications describing phosphosite on protein
Measurement: association by text-mining

Genes (124):
ACACA, AKT1, ARAP1, ATM, BAD, BCAR1, BCL2L11, BRCA1, CASP7, CCND1, CCNE1, CDK2, CDKN1B, CEACAM1, CEBPB, CFL1, CHEK1, CHKA, CRK, CSN1S1, CSN1S2AP, CTNNB1, DDR1, DYNLL1, EGFR,
EIF2AK3, EIF2S1, EIF4EBP1, ERBB2, ERBB3, ESR1, ESRRA, ETS2, EZR, FXYD1, GAB1, GAB2, GPSM2, GRB2, GSK3A, GSK3B, H2AX, H3C1, HMGCR, ITGB1, JAK1, JAK2, KAT7, LGR5, LIMK1,
LIMK2, MAPK1, MAPK14, MAPK3, MAPK8, MDM2, MRTFA, MTOR, MYC, MYH9, NBN, NCOA3, NFKBIA, NOS3, NR3C1, PAK1, PCBP1, PEA15, PEAK1, PECAM1, PGR, PGRMC1, PIK3R1, POLR2A, PPP2CA,
PRKAA1, PRKAA2, PRKCA, PRKCB, PRKCD, PRKCI, PRKCQ, PRKCZ, PRKD1, PRKDC, PRL, PRLR, PTEN, PTK2, PTK2B, PTK6, PTPRE, RB1, RICTOR, RIN1, RLIM, RPS6, RPS6KA1, RPS6KB1, RUNX3,
SFN, SGK1, SH3GL1, SHC1, SMAD2, SMAD3, SMPD1, SNAI1, SP1, SRC, SSH1, STARD10, STAT1, STAT3, STAT5A, STK11, TGFBR1, TGFBR2, TP53, TSC2, TWIST1, UBA1, UGT2B7, YBX1

Set: mammary
